SAQUINAVIR
Homo sapiens, DSigDB

Evidence: approved drug, PubChem bioassay activity

Targets (14):
- ALB (albumin)
- ATXN2 (ataxin 2): Potency 35.4813 uM
- AVPR1A (arginine vasopressin receptor 1A): IC50 17.522 uM
- CYP3A4 (cytochrome P450 family 3 subfamily A member 4): Ki 0.65 uM
- DRD3 (dopamine receptor D3): IC50 15.366 uM
- IDH1 (isocitrate dehydrogenase (NADP(+)) 1): Potency 20.5962 uM
- IL1B (interleukin 1 beta)
- MRGPRX1 (MAS related GPR family member X1)
- OPRD1 (opioid receptor delta 1): IC50 28.168 uM
- OPRK1 (opioid receptor kappa 1): IC50 6.951 uM
- OPRM1 (opioid receptor mu 1): IC50 9.625 uM
- SLC6A3 (solute carrier family 6 member 3): IC50 35.097 uM
- TACR2 (tachykinin receptor 2): IC50 6.214 uM
- TBXAS1 (thromboxane A synthase 1): IC50 2.182 uM
